# methionine adenosyltransferase activity

Organism: Pseudomonas aeruginosa PAO1
Source: Gene Ontology annotations
Aspect: molecular function
Evidence codes: IBA biological aspect of ancestor; IEA electronic annotation

Catalysis of the reaction: ATP + L-methionine + H2O = phosphate + diphosphate + S-adenosyl-L-methionine.

Genes annotated directly (1):
- metK (S-adenosylmethionine synthetase): enables, IEA; IBA

Identifier: GO:0004478
Parent terms: is a transferase activity, transferring alkyl or aryl (other than methyl) groups
